exonuclease activity (GO:0004527)
Caenorhabditis elegans, WormEnrichr library GO Molecular Function AutoRIF Predicted zscore

Set type: genes predicted for the term from their co-expression with genes already linked to it

Genes (200):
F54E12.2, scc-1, cye-1, npp-15, mut-14, C30G12.6, F56C9.6, rad-54.L, R11D1.1, rtel-1, sqv-5, brf-1, duo-1, C50E3.5, snpc-4, Y53C10A.1, C27D9.1, puf-11, oops-1, coh-4, rmh-1, sun-1, chl-1, hcp-1, him-1,
kca-1, tim-1, R06C7.2, K09D9.12, bath-12, wee-1.3, cpb-3, bath-34, F26F2.7, pold-1, C16C8.12, rga-3, Y53F4B.9, top-3A, him-17, rrf-3, ced-3, polh-1, him-6, com-1, rnp-8, duo-3, ubxn-6, memi-1, T23H2.3,
T24D1.2, npp-10, hpr-17, zim-3, ima-2, Y24F12A.1, wdr-5.3, C50B6.3, pgap-1, F45F2.10, ess-2, apc-1, nemp-1, mip-1, polq-1, xpf-1, usip-1, K09E3.7, dgtr-1, F55A12.5, T26A5.2, F55A11.4, inx-22, heri-1, hira-1,
smc-4, mre-11, bath-19, K12D12.5, ythc-2, F46B6.5, pid-4, clk-2, hcp-4, drp-1, gln-5, ztf-1, sumv-1, D1044.6, mip-2, B0432.8, F52C6.3, smgl-2, Y119C1A.1, rod-1, samp-1, orc-1, lex-1, hpo-40, ints-2,
tbc-2, klp-19, ntl-2.2, msh-2, lotr-1, ifet-1, mut-7, C09D4.4, gla-3, hrpk-2, icp-1, fbxa-206, F23D12.2, cku-70, pole-1, glh-3, hsr-9, cec-10, such-1, K05C4.4, herd-1, hop-1, npp-6, T21B10.3, npp-14,
xnd-1, nefr-1, C27F2.7, M116.5, C06A5.8, H31G24.3, hrde-1, smc-6, ari-1.4, aap-1, C16A11.3, Y43E12A.3, sep-1, zwl-1, spd-5, isw-1, F33G12.3, cpg-1, gld-3, T19B4.5, nmy-2, eri-1, ztf-20, citk-2, H04D03.2,
npp-9, mex-1, nasp-2, glp-1, egg-3, F26G1.1, F25G6.9, tdpt-1, ima-1, crml-1, nos-1, tcab-1, dna-2, T07C4.3, C17G10.1, npp-21, F33E11.3, C32D5.10, deps-1, cbd-1, C08F8.3, htp-3, K11H3.8, K11H3.4, pid-5,
klc-1, Y48G1BL.5, zyg-9, ego-1, sin-3, rev-3, athp-1, memi-2, W06B4.1, memi-3, msh-6, rcor-1, puf-8, met-2, snpc-1.2, wago-1, btf-1, syp-5, zif-1, W03C9.2, ufd-3, parp-1, rad-54.B, C50F2.2, R119.1
